# SCRT1 human tf ARCHS4 coexpression

Organism: Homo sapiens
Source: Enrichr library ARCHS4 TFs Coexp
Set type: genes whose expression correlates most with the named gene across public RNA-seq samples
Resource: http://amp.pharm.mssm.edu/archs4

Genes (299):
INA KIAA1549 UNC13A RBFOX3 SYT11 SNAP91 TBR1 FAM219A RPL17P25 LHX1 RPL21P10 AGAP3 CPLX1 CAMKV TMEM130 TMEM151B FAIM2 SLC6A7 CADM4 CLSTN1 NCAM1 CADM3 ATP1B2 CNIH2 CERS1
STAG2 ASPHD1 TTC9B NDRG4 SYN1 PIP4K2B VAMP2 RP11-325O24.5 EBF3 CDK5R2 SV2A PHF21B ADGRB2 DLGAP3 CTXN1 DYNLL2 PAGR1 PRKAR1B SPTBN4 HCN2 FAM131C RAB15 GRIN1 CNTFR SOBP
GPSM1 IGSF21 CNTNAP1 CNTN2 PPFIA3 JPH4 NYAP1 CREG2 MTURN TPPP HRH3 CAMK2B SERP2 MTCH1 UCHL1 CAMK2A LINGO1 PRRT2 INAFM1 CARMIL3 SULT4A1 EPB41L1 BRSK1 CASTOR3P AOC2
RPL35AP21 TMEM59L JPH3 NEFM BEGAIN MGAT5B ARHGEF9 CAMK2N2 RPS15AP38 PSD2 SCN2B DNM1 NHLH1 UNC5A RAB6B ROBO3 CPLX2 APLP1 SYT1 H3P12 HPCA KIF3C NRXN2 GABRD FAM171A2
DPYSL4 RTN4R RP5-1187M17.10 LRRC4B THRA STMN3 FAM163B TPBGL GALNT17 SLC8A2 SRRM3 PAFAH1B1 RPS15AP36 SINHCAFP3 TAGLN3 MAPRE3 KCNQ2 MAPK8IP1 NPIPA3 DLG4 CYP26C1 MDGA1 NPTXR KLC2 GNAO1
CACNG7 DOCK3 IQSEC3 GNG8 HPCAL4 GPM6A CLIP3 FAM131B AP2A2 SYP MAP1A DIRAS1 SEPTIN5 APBA2 CELF3 SLC17A7 KIF1A RND2 CPNE9 EVI5L TNRC6C NSG2 KCNJ9 GABBR1 PGBD5
GDF1 PPP2R5B DPYSL3 OLFM1 ARHGEF4 BSN APBB1 KIF5A KLC1 LGI3 NLGN2 SYN2 GDI1 ENO2 PSD LENG9 RP5-878I13.1 MAP6 STXBP1 SNN PALM SCAMP5 PRR36 PCSK1N DIRAS2
CASKIN1 NICOL1 PPP2R2C SLIT1 REEP2 SYNGR1 ELAVL3 CA11 ANKS1B TAC3 TMEM163 CTNND2 PDZD4 GNAZ MAPK8IP2 TMEM121B SLC6A17 FNDC5 PKD1 MAP1B RUNDC3A SLC22A17 STX1B DUSP8 RPH3A
GRIK5 CCNI2 MYT1 CEND1 TTBK1 SEPTIN3 AGAP2 CTIF MAPT TP53INP2 ARHGDIG NFASC GDF11 NAPB CRH RSPO3 PRKCG ASIC1 RAB3A SRCIN1 INSM1 ZDHHC11 KCTD6 ALMS1P1 LHFPL4
ENHO FXR2 CLSTN3 LMTK3 ATP1A3 MCF2L CACNB3 PRRT1 B3GAT1 LEMD1 SNPH LHX5 CAMK2N1 NKAIN1 C19orf12 NCS1 MAP1LC3A SEZ6L2 MRPL58 ATP6V1G2 PNMA8B GDAP1L1 MAPK11 PACSIN1 CHD5
RGMA SLC12A5 BRSK2 NCDN PPFIA4 KNDC1 TUBB4A KHDRBS3 NGB KIAA0513 NAV1 CCDC136 MEIS3 SEPTIN4 LYNX1 FIMP1 NPDC1 CDKN1C KIF5C KCNT1 MATCAP1 GPR162 RGMB ATP2B2 STMN4
ADAM11 CALM3 TMEM179 NACAD CELSR3 SPTBN2 GPC2 NMNAT2 CALY SNCB ADGRG1 SAMD1 APC2 PHYHIP CELF5 KCNJ4 UNCX SBK1 ATCAY CABP1 GRIN2D ASPNAT RIMS3 ADGRL1
